Gene set: T-CELL CHRONIC LYMPHOCYTIC LEUKEMIA CELL
Species: Homo sapiens
Database: Enrichr library TISSUES Curated 2025
Set type: genes or proteins expressed in a tissue or cell type
Resource: https://tissues.jensenlab.org/Search

Genes (2326):
BRWD1, MAPK1, WDR77, JMJD1C, FARP2, SMC4, ATAD2, PCM1, KCNH8, PTPN23, PRKAA1, ANKRD16, TP53BP2, STX10, ARHGEF7, CAMK4, MAP2K2, BRD2, SETX, LY9, YTHDC2, EVL, DDX24, FGF16, SPINDOC,
DVL2, NFIA, SQSTM1, PSME3, BBX, PSMA5, MYCBP2, CR2, ARHGEF2, ERI1, PPFIA1, PRR12, HERC1, CDC42EP4, FLNB, CRIP2, CCDC14, H1-5, GNL1, MTMR3, KLF16, CYB561D2, RBM25, SYNE1, PHF6,
TBC1D1, APBB2, SASH3, STUB1, MCM3AP, RELB, CPSF2, ATXN2, BIN2, ABCF1, VPS72, RAD50, TMEM179B, AKT1S1, SNX2, PRPSAP2, CALM2, TRIM24, HYOU1, IRF2BPL, WDR59, LRCH4, SIK3, PRP4K, PRDX4,
PTPRK, ICAM3, HLA-E, EIF2S1, TMPO, TJP2, CLDND1, SFSWAP, RCOR3, LRFN1, ARFGAP1, CD2AP, BST2, USP14, TTLL12, ARPP21, PLXNA1, MAP9, ROBO3, ABHD17A, HSF1, LAMTOR1, RRM2, SALL2, BYSL,
EZH2, ARHGEF11, IL2RG, ARHGAP9, MYEF2, WAPL, VAMP4, TOPBP1, NARS1, SNAPIN, TCF7L1, HSP90AA1, RPRD2, CDK11B, TRAM1, SLBP, FTSJ3, DPEP2, ZC3H13, CNOT2, PGRMC2, EXOC1, CARMIL2, XPO6, IPO5,
NT5C, PIK3R2, ZCCHC8, ADARB1, CENPT, ZFR, PDCD5, HNRNPH1, MMACHC, PPP1R12A, ZNF496, CD7, PALM2AKAP2, NSUN2, SLC44A2, NUMB, MACROH2A1, AGFG1, GAS2L1, RPL31, WDR24, ABL1, RBM14-RBM4, RESF1, DMXL1,
PSMC4, SMIM44, PMP22, GTF2F1, UCKL1, EAPP, SLC6A6, FNIP1, STK11IP, PDE11A, SMTN, TENT4B, LNPK, RBM34, COPA, FLNA, HNRNPU, ARHGAP17, PDE12, MFF, EGR1, CD48, CHRNA1, GGA1, MBD4,
DMTN, ATP2A2, MPZL1, TAF1D, XKR8, IBTK, ZDHHC5, EEF2K, MAPK3, ESPL1, N4BP1, FRA10AC1, NR2C2, PA2G4, E2F1, L3MBTL3, ZFYVE16, CTPS1, KAT7, CEP170, PTPN11, HNRNPH3, IGSF8, SMARCA2, ZCRB1,
RASAL3, PCBP2, INO80, KHSRP, TARP, SMNDC1, KIDINS220, GGT1, SLC9A1, CGN, RBM33, ATP11B, PFKFB3, ATL2, DMXL2, CUL4B, MDN1, RAB11FIP5, IL1RAP, METTL2B, LMTK2, PXK, TCF20, KCTD12, PAICS,
ATRX, GOLGA8B, DYNC1H1, DEPDC1B, NOP58, JAK3, WDHD1, PRKCA, UBFD1, TUBGCP3, FMNL1, GCN1, SERBP1, TAF6, DNAAF2, CCDC88C, SIPA1L3, GMEB2, FOXO3, DNPH1, IQGAP2, TACC1, NCSTN, SH3KBP1, PDZD7,
MCC, WAS, PUM2, RER1, GCSAM, E4F1, NEK7, SHC1, FLII, NCAPD2, SSBP3, PNKP, PHLDB2, EHMT2, ZC3H4, BRIP1, SLC29A1, KDM2A, RNF208, SGTA, SLC19A1, VIRMA, KDM1A, CD207, WDR55,
GIGYF2, KIRREL1, RNF20, XPO4, CARMIL1, TMEM131L, EIF4EBP2, KHDC4, RMDN3, MAP3K7, UVSSA, ZNF639, MTRES1, ZNF609, APBB1IP, YWHAG, SRSF2, CAMK2D, SYNJ2, BARD1, DYNC1LI1, PHF14, VPS13B, PKN1, CLPP,
PON3, EEF1B2, NDUFAB1, TFRC, ING5, LIMD1, PTMA, STT3B, CANX, CEP41, MACF1, USO1, ARHGAP30, SNX5, HPS5, KIF22, KIF2C, ALCAM, MAP4K2, OSTF1, CD1D, NUP160, ARFGEF1, HAUS6, EMSY,
FAT1, IGF2BP3, ANKLE2, HIVEP1, OTUD5, FUNDC2, DNTTIP2, TMCC1, DAGLB, SETD1B, LRIF1, SRSF11, OSBPL3, GRB2, SYMPK, TBC1D22A, MED13L, NFIX, ANKHD1, PKN2, NCKAP5L, FNBP4, RETREG2, ZNF260, ARFGAP3,
SSBP1, SMG1, CHD9, SLC5A10, PRKAR1A, MFAP1, CCDC43, PRRC2B, SASS6, SF3B2, SAP30L, TNIK, TYMS, PPM1G, LUC7L3, RBM7, CDK1, PPP1R13L, TUBA1C, TMEM87B, MAVS, CEP55, ARPC3, DHX36, CDC40,
UBA5, WDR20, DSN1, PANK4, GLCCI1, SPAG5, RBM12, TP53I11, NEDD4L, UXS1, TBC1D22B, CCDC82, GIGYF1, NIBAN2, FBXO38, FBF1, ALS2, SIX6, CACNA2D2, OSBP, SF3B1, BCAR3, MBD1, RB1CC1, SLC24A1,
ZBTB20, MANF, FAM76B, LRCH3, ARHGAP12, BTN3A2, TBC1D5, CLIP1, ZNF830, MAP3K2, SUPT20H, CAMSAP2, HJURP, MCM6, LEMD3, RBM23, CSPP1, PRPF38B, SEMA4D, BORA, PABIR1, LAMA5, SUPT6H, DENND1A, FRY,
PJA2, SKA3, CAP1, EIF3A, ELF2, PLEKHA1, BOD1L1, GRSF1, PPM1A, SIN3A, NAP1L1, UBL4A, TMOD3, STAT1, CLNS1A, EBAG9, TXN2, POM121C, TNFRSF8, COG6, GOLGA4, SCAMP3, CDC5L, MED4, TMX2,
ICAM2, LAX1, MDM2, DIDO1, RPL18A, HDAC1, ARHGAP11A, CALM3, RC3H2, PARP1, LIPE, PCF11, EXOSC9, CDC27, STRN4, GORASP1, SPRY2, MTSS2, POLR3E, PLEC, KAT5, SF3A1, PLCG2, GALNT5, CDR2,
TACC3, RBMS2, CIC, PHKA1, PPP1R18, PRKCQ, PRKCD, NELFE, ECT2, ZHX1, STRN, GPATCH2, DNMT1, ATP7A, PRKAB1, DTD1, MAP7D1, BLVRA, PDAP1, LASP1, PMPCB, H4C15, RBMX, STRN3, SUGP1,
SLC12A6, IRF2BP1, FBRSL1, TANC2, PWWP2A, TMED10, LRBA, STRIP1, NIPAL3, PCBP1, LIN9, CRTC3, LPIN1, ARHGAP5, ZNF600, CCT8, DCP1B, MPHOSPH6, SNX1, LARP4, MYBBP1A, EOMES, ACACA, AAGAB, RBM15B,
NONO, SPAST, PFN1, SULT4A1, PFKP, WASHC2C, ZNF106, UBL7, HNRNPC, UHRF1, RABL6, KDM5A, NCOA7, TNRC18, ICAM1, NUP205, C2CD5, USP24, PHF10, SP3, SACS, GPS1, SNX17, ADGRE5, ZNF451,
CCDC28B, SENP3, RADIL, FEN1, USP42, MVB12A, HDAC4, CHAF1A, NF1, GPSM1, RPS7, EPRS1, TERF2IP, RNF213, PRPF31, MATK, APEH, TSFM, LMO7, PSMD14, ASF1A, MAP4, THY1, PXDN, RBBP6,
RERE, ADD3, SKAP1, BAZ2A, XRCC4, AAK1, MELK, GMPS, DOCK4, WDR13, DNAJA2, PIK3R1, DYNC1I2, ANTXR2, EIF4EBP1, RAD21, ABL2, MLH1, TRMT2A, CDC16, MYO5A, RGS14, NOLC1, ATP13A3, ANAPC2,
UBAP2, GTF3C4, CLDN15, ZNF598, MTA1, GTPBP4, SLC23A1, YWHAH, DTNBP1, USP9X, LSM14A, NEO1, SPTAN1, FOXC1, HIPK1, MICALL1, TXLNA, CHD3, U2SURP, DHX30, EIF2B5, ANAPC1, HIRA, MYSM1, PSMD2,
ALYREF, WDR7, HDAC2, RNASE12, DDB2, FERMT3, COG3, NSFL1C, EIF5, TROAP, ZMYM2, SETD5, ZBTB7A, TOX4, CCNL1, STX7, MPRIP, RAVER1, PRCC, CRTC2, CHAMP1, KCNH2, ARHGAP39, SH3BP5L, APBA1,
BABAM1, LRRFIP2, PRG2, TRPT1, ULK1, UBR4, DENR, CD47, MTA2, ASXL1, STAT5B, HSD17B4, JUND, HMG20A, PHACTR4, BZW2, LEO1, JADE1, PPP6R3, GCH1, PALLD, YAP1, IRS1, LPP, PLCG1,
CEP43, SAFB, EHBP1, MAPK14, ZBTB44, SETD1A, NIFK, NASP, CHD4, PPP1R35, ACIN1, DENND4C, PIP4P2, CCNL2, SAMD4B, ADGRL1, SLK, CD247, RRP9, CENPV, TFDP1, UBE2O, IVNS1ABP, MED14, ARHGAP25,
DOCK10, PPFIBP2, HTATSF1, DGCR8, ARHGAP35, STXBP5, SEPTIN9, HEBP2, ANKRD27, FAM91A1, ADAR, RPRD1B, CHEK1, PJA1, RIC8B, YBX1, SFR1, GLE1, SESN1, SMCR8, RPS8, ELOF1, NMD3, TNRC6C, FAM234A,
JUN, POLA2, SMN2, IMPA1, YRDC, RPS3, NOP56, SSR1, DENND1B, PARN, MIER1, ARFGEF2, SCAF4, KBTBD2, EIF5B, TRAPPC12, ADA, STK26, OXR1, RNF34, SMAP2, PTPN7, PSD4, SETMAR, CD5,
MLLT3, TMX1, BCCIP, MEX3B, CBFA2T3, CEP89, XRN2, ESF1, TSC2, RPP30, PRDM10, SLC39A14, AHNAK, COL6A2, YEATS2, ZNF184, DYRK1A, SMARCC1, SNX16, CSTF2T, FBXW9, TTC14, SMC1A, TSHZ3, DNAJC1,
JADE3, STARD3NL, RALY, POLR1A, RRP12, CDK12, DOCK7, RBBP4, LARP7, MAML1, MICAL1, PMEPA1, ITSN1, PHF23, RBM8A, NFIL3, GTF2B, ASMTL, RBL2, PAX2, RPS19BP1, UPF1, VPS13C, ARID1B, USP13,
EXOSC2, NIN, PKP4, TRERF1, NPM1, LCK, UBAP2L, CALM1, MRGBP, SLC35F2, PDIA3, REEP1, BCR, KAT6A, USP15, PIK3C2A, NAGK, HDLBP, PRR11, OXSR1, MYBL2, ITSN2, STAU2, RSBN1L, NELFA,
SNTB2, INTS10, ANKRD13D, BET1L, CD28, SIK2, RTN4, WDR33, MFSD6, CNTN6, EIF4G2, PDPK1, PRMT3, DCLRE1C, EPS15, SLC39A6, SMC5, INTS1, NLK, MTCL1, FAF1, RCOR1, RANBP2, SAAL1, IKZF1,
EPS15L1, RPP38, STK10, BCL11A, KMT2D, CASKIN2, HERC2, ICE2, CDT1, OGA, ELK4, CDC50A, DMAP1, GORASP2, NSD2, SDE2, THEMIS, EMD, ADAMTS18, MEPCE, RAET1G, HBS1L, RB1, RAB3GAP1, PTK7,
RAB3IP, DNAJC2, ADAM10, ARMC10, NUP88, ISL2, KRI1, GPBP1L1, NAP1L4, SRRM1, ERC1, SCD, PARD6A, DOCK5, LSM12, NFATC2IP, GNPDA1, BZW1, FOS, MACO1, ZEB1, SSBP4, VSIR, NUP133, PSMF1,
STX6, SURF2, KIF13B, EIF6, PARG, ITGAV, PAXBP1, LOC112694756, SHTN1, BLTP3A, HDGF, MYNN, SEC31A, ECE1, PRPF38A, SHCBP1, FAM8A1, NT5E, UTP20, WIPF1, RSL1D1, G3BP1, PTGES2, RPL26L1, CAPN7,
SUDS3, BCL2L2, CD83, RAB1A, POGZ, JPT2, MECP2, CLPX, CENPC, AKNA, GPKOW, EHBP1L1, CLDN12, CHMP7, RBM5, VPS26B, DDX20, MTDH, DDX41, NEK4, LENG1, PUS7, UBR1, ASPM, TMEM26,
PKM, WTAP, RIC8A, UBA1, SPICE1, ARHGAP45, PECAM1, PELO, MDP1, SCAP, BRAF, RABGEF1, ZFAND2B, CFAP44, CIAPIN1, NDRG1, UFD1, ARHGEF26, GAB2, HNRNPA1, FRMPD4, PDS5A, CD1C, CLUH, NKTR,
CHD7, TOPORS, NUCB2, MKNK2, GPSM3, NCOR1, CCT3, NEMF, RAB11FIP1, SYK, GRAMD1A, AKT2, WDR3, HMGA1, ELMO1, DDX56, RBM17, ATP11C, TBCB, SMC6, UBXN2B, CNOT4, TMEM184B, MTFR1L, RNASEH2A,
AFF1, ZNF292, ABLIM1, SMARCE1, UBXN7, ACAA1, PI4KA, IWS1, CD109, CAMSAP1, UNG, PI4KB, MAPK6, CREBBP, KLF12, SHKBP1, CCDC120, TBC1D2B, FKBP10, FLOT1, PTPN18, VIPAS39, MDH2, INCENP, SLC22A5,
PATL1, TNPO3, MAP3K10, ERCC6L, CDV3, KIF23, GTSE1, TTF1, RPL37, TARDBP, CDCA5, ARHGEF16, SNX29, GAPVD1, ATG7, CEBPZ, MORC3, IRF2BP2, TOP2B, SH3BGRL3, MAP3K20, SELL, FBXO42, EIF3G, ZNF777,
EIF2AK2, RBBP8, RRP1B, DYNC1I1, ENTHD1, LSP1, AKAP11, MAP3K11, CDK5RAP2, CD3E, TCP1, MYO18B, NOP2, TOB2, SBNO1, MIS18BP1, GTF2I, PABIR2, PFKFB2, ARID4A, LUC7L, TDP1, BOK, CABLES2, HLTF,
RPS2, RNF14, SUPT7L, MINK1, AKAP9, PARD3, TFIP11, TOM1L1, ITGAL, DNTTIP1, SHANK3, TBC1D4, DBNL, ANKS6, EXOC4, TAF4, DOK1, TRIP12, KCNAB2, GAK, DNAJC9, FUBP1, NEK9, ITGA4, EML3,
BLOC1S3, NAB2, TOM1, SRRM2, CHD8, NDC1, TAMALIN, NOB1, EIF4ENIF1, RANBP3, SUB1, ARID3B, CCNH, CPEB1, EMC1, NEDD4, RPS6KB2, DHCR7, WBP11, PALB2, HOMER2, FANCE, DCTN1, RRP8, PDZD8,
THUMPD1, TDRD3, RACGAP1, ZNRF1, IPO8, PLCL2, SLC4A2, TAOK1, ARMCX3, MAP3K12, PRAG1, ITK, CCDC88A, HDAC3, FUNDC1, MKI67, NUP35, SMARCD2, PUM1, FOXK2, PURA, CSTF3, SIRT1, PIKFYVE, ZKSCAN1,
PPIA, SRP72, KPNA4, PHIP, H3-3B, ITPR3, SLC3A2, JAM3, MYO18A, SRPK2, ITGA2, SMG7, RBM15, MYH10, DOK2, PGM1, CD82, CCDC9, LTV1, CDK17, TOMM20, CCNE2, MYO9B, THOC5, ZC3H11A,
ZZEF1, CHTF18, SMG9, BRPF3, KRT1, GZMH, SPATS2, SPATA2, TESPA1, NUP107, RPS6KC1, PPP6R1, DNM1L, WNK1, NHSL3, STK39, AMPD2, LPXN, STXBP3, CSNK1D, IGF2R, TCF12, DIAPH1, BCL11B, VANGL1,
LNPEP, FAM133B, PSIP1, RAD18, EPN1, SUV39H1, SON, FAM53C, G3BP2, SVIL, GATA3, TICRR, RNF139, MATR3, KLC3, SPAG9, UBE3A, SAP30, FRYL, PSRC1, CNOT12, NFRKB, NOC3L, ARHGEF6, COASY,
RIC1, EI24, SRSF6, CENPF, MEN1, AGAP2, CTDSPL2, NCKAP5, PLEKHA7, TENM4, HCLS1, PTPRA, NPTN, TCOF1, ZMYND8, BLM, NADK, RPS6KA3, PNN, PROC, SCRIB, BRD3, WDR1, RFX7, LCOR,
NOTCH2, SORT1, ANLN, TLK1, SNAPC4, NACA2, ABRAXAS1, LRRC47, DDX10, TIMELESS, WASHC2A, JPT1, OSBPL8, STAG2, LRRFIP1, SGPL1, TAF9, F5, DCAF6, VCPIP1, PSMD1, NUCKS1, ZRANB2, AFTPH, MIDEAS,
CCDC61, POLA1, CSNK1E, PI4K2A, DHX16, LATS1, ESYT2, CPSF4, PHC1, FOXK1, BORCS5, TRMT61A, NECTIN1, RUNX1, YIF1B, SLC2A4, RPLP2, MICAL3, PER1, MAST3, ZC3H14, RNASE3, LMNB1, DHX34, RYBP,
KDM4B, RAPGEF2, TET2, AKAP1, FZR1, CDK7, VPS50, PPP6R2, TNFAIP3, CBL, PAK4, PGM3, GTPBP1, CDC37L1, MCM7, PANK2, CHAF1B, ANAPC4, SENP5, HMBOX1, TLE1, CTNNA1, BIN1, UBR5, DSPP,
SLC4A7, ARVCF, HSPA4, ELAVL1, PRKACB, RNASEH1, CCDC137, HASPIN, HEATR6, TMEM87A, SNRNP200, PYDC1, PNISR, DAXX, TM9SF3, EIF3J, ENGASE, TLE2, ZCCHC24, PACSIN3, REPS1, BAG6, UBXN1, PRRC2A, DHDDS,
POLM, EML4, WWOX, PRKAR2A, GIT1, TWF1, RPTOR, ATP2A3, BCL9, SRFBP1, GRAP2, PRNP, MED13, LRIG1, SLC1A4, UIMC1, SLC6A20, UBASH3A, WEE1, ATP5F1A, ACOD1, SLC4A1AP, DTL, ARHGAP32, TBC1D10B,
UBE4B, BPTF, QRICH1, POLDIP3, MAFK, NUP62, SCML2, METTL3, NDUFS3, EIPR1, ZAP70, KDM6A, FGD3, TAF15, XRCC1, ANXA6, NACA, MARF1, SIMC1, PPP1R9B, SYNRG, PDLIM1, ICE1, ATP1B1, CREB1,
PFAS, CUX1, SNIP1, RING1, PACC1, EPB41L5, SAC3D1, RPL14, KANSL3, RIMS2, NOA1, FUS, CSNK1G2, CDC25B, SYTL1, KIF1B, MRE11, AP1AR, FAM169A, EEF1D, GYS1, OCIAD1, HOMEZ, KPNA3, SIRT2,
ACLY, CD3D, AFF4, RAPGEF1, ETS1, ARID3A, ARHGEF12, PTPRU, NRDC, AIDA, NCAPG, EIF2S2, ZNRF2, ATXN2L, SLC1A5, KSR1, SETD2, TBC1D25, ZBTB5, CBFA2T2, CTNNB1, NCOA5, CDCA8, NCOA2, LCP2,
SRC, GOPC, GGA2, BAHD1, TPR, PTGES3, EIF4H, SNRK, SNTB1, BPIFB6, CDC23, MTMR14, EPB41L2, KANSL1, RFX1, NAA15, ILRUN, UBR2, C1QBP, LARP1B, KISS1, N4BP2, RBM39, KMT2B, USP36,
PCIF1, ILF3, RFTN1, USP34, RNF103-CHMP3, NFKB1, TMED1, ADNP, STK38, CPSF6, PPIP5K2, SRPK1, YLPM1, GCFC2, TTC7A, ZNF407, ZC3HAV1, PSMA3, TP53BP1, CLN3, RAP1GAP2, DERPC, YWHAB, ADD1, CRTC1,
NCOR2, SIRPG, VAV3, GRK6, NBEAL2, ZNF652, ZFC3H1, YWHAZ, OGFR, STIM1, CBLL1, KNL1, AFDN, NUP153, PUSL1, TNIP1, ACBD3, CNNM3, PPP4R3A, GMIP, MRPS16, SBF1, TXNRD1, SLC12A4, CACYBP,
SF1, OTUD4, FADD, ATAD5, CD226, HNRNPH2, TJP3, PDE7B, TASOR2, ZC3HC1, RNF4, SND1, EFR3B, MED24, SERINC1, FOXJ3, ANKS1A, SLC7A6OS, LDHA, SLC25A46, NACC1, TBC1D10A, AATF, GPATCH8, GINS2,
SPC24, FXR2, CPSF7, FERMT2, PROM2, TAF7, MAP3K3, YAF2, RANBP1, MARCKSL1, PTPRE, RNF214, ZNF7, MLLT10, TEX2, RSPO4, TRAF5, NISCH, NOP14, HACD3, BICD2, EDC3, GPHN, NDRG3, HPS4,
TTK, METAP1, ROCK2, QSER1, SUZ12, YJU2, SLC6A4, IQSEC1, HNRNPD, CTTN, CD1B, RCC2, ATF4, RAB8B, DNAJC21, USP5, STPG1, RPAP3, RNF113A, MPHOSPH8, SAMD1, EIF2B4, NFATC4, SEPSECS, BTN3A3,
TBC1D12, KMT2A, TLE3, CHD1, SMN1, EP400, USP6NL, CCDC97, INSR, NELFB, COPB2, CEP131, HUWE1, NEDD9, NOAZFP, WDR75, NCAPH, TMEM245, CLASP1, TTLL4, RNF169, PEBP1, BCLAF1, EIF4B, GSDME,
TUSC2, VIM, PRKAR1B, FXR1, TGM3, MTMR9, RABEP1, EGR2, TSR3, UTP14A, LMNB2, DKC1, SNAPC5, PSMA2, NUP214, STK24, SETBP1, PPFIBP1, WAC, DPEP3, ETF1, DLST, RAD9A, ZBTB3, FCHO1,
GBP1, KPNA2, HSPA14, CDKN2AIP, BNIP2, TFEB, PCYT1A, PHRF1, SSRP1, DPH2, SLC38A2, RUBCN, H1-10, BUB1, SFPQ, RSF1, ANAPC5, GYPC, GSDMD, OBI1, SLC2A1, IRAK4, SLC39A3, INPP4A, CAAP1,
AGTPBP1, CBX8, VASP, NFATC2, SNX15, TFG, SKI, PRKCI, KIF21A, PIAS1, GTF3C3, TPMT, TOP2A, CDCA3, ZBTB21, BCL2L11, IKBKB, ENO1, ASXL2, MADD, FNBP1, PACS1, CENPU, FAM120A, ETV6,
RBM27, MAP4K4, HELZ, SIPA1L2, BAG4, CCDC25, NRBP1, CYBRD1, RBM3, MON1A, BSG, PTPRCAP, ZNF521, TLE4, CKAP5, SSBP2, XRN1, KLC4, TMEM9, KHDRBS1, BRCA1, TRAFD1, HDAC7, PHC2, CCNT2,
SAFB2, MAGI1, PDCD11, TOR1AIP1, CORO1A, EDC4, ATG3, KIF21B, ZC3H7B, BRF1, SMARCA4, SOS1, ZYX, GATAD2B, SART1, PI4K2B, TMEM230, UTP18, HP1BP3, RRN3, MIGA2, EIF3D, GSK3A, CASP8AP2, THRAP3,
TBC1D15, PAPOLA, SORBS3, USP47, R3HDM2, CPSF1, DIP2B, CARD11, CDCA7L, BAZ1B, NOC2L, CADM1, GNL3, TDRD7, KMT5C, ELP3, TENT2, CLTC, TMF1, TPI1, SLAIN1, USP8, PPP4R2, CEP162, HRNR,
NCBP1, POC5, MZT2B, CTU2, TEC, DDX59, CLSPN, ARHGDIB, YWHAQ, CEP170B, DDX55, SMC3, KIF1C, LEF1, EIF4G3, ZNF638, NHERF1, POLR2A, DCAF5, PHF20, ZNF180, COIL, LRIG3, IKZF2, CBX5,
UTP3, TKT, GTF3C1, SIPA1L1, FAM114A2, CHCHD3, SEPTIN1, MPHOSPH9, HECA, UTRN, DCP1A, PHC3, PAPOLG, TXNL4A, POLR1G, PRPF6, PURB, WRNIP1, EIF4G1, PCNT, BRD1, PSMC1, ITGB2, NEDD1, DNAJC8,
SNRPA1, USP11, ARHGAP15, ARFGAP2, ARAP1, ZRANB3, NUP93, ZMYM5, ADI1, MTBP, PTPRF, FYB1, NUDCD3, RNF168, HELB, JAKMIP1, DBN1, CDK13, NUSAP1, MOCS2, GAS7, AP3B2, NOL9, USP21, RETREG3,
FUBP3, STAM2, PHF3, ZNF148, TRMT112, RAD54L2, RALGAPA1, ZFPM1, NR3C1, TBC1D9B, AKIRIN2, INPP5F, HMGCS1, RALGAPB, TWF2, ARHGEF1, RASGRP4, DCAF10, HDAC9, ACD, SLAMF6, TNRC6A, FKBP5, FLVCR1, GOLGB1,
EVI2B, RIPK1, MCRS1, ELF4, HNRNPDL, CTIF, BMP2K, NUMA1, RICTOR, TASOR, BCOR, SEPTIN5, MUS81, RAMAC, ITPKB, ABCC1, CSTF2, PPP1R14B, UBE2E2, YY1, PPID, ETV3, AP2A1, PPP1R2, ZFYVE19,
PAG1, DCP2, EME1, POU3F2, CD96, IFNAR1, TAL1, WDR70, LAS1L, BRD8, RREB1, TRIP11, PPFIA3, PRKD2, CCNYL1, MAST2, CTCF, TMIGD2, MCM3, ANKRD11, TAPT1, AFF2, ITGA5, RPS6KB1, SRRT,
SIRT3, DDI2, CCDC86, SSH2, SAP30BP, FAM13A, STK17B, WDCP, HIRIP3, EIF3B, USP32, TAF1, BTN2A1, SF3A3, TNRC6B, NDRG2, ZHX3, ZNF687, KDM3B, HSPD1, RPL22L1, CERT1, HECTD4, MYDGF, XRCC6,
ATP5ME, DCAF1, ICAM5, CLCN7, ATP1A4, DLG1, SMG6, ERBIN, SLX4, EPB41, TERF2, PTPRB, PRKAB2, KDM5C, CEP250, SYNE2, TUBB6, ITPRID2, ARMC1, IFT38, H3C13, CLINT1, ENC1, KLC1, PLXNB1,
DDX42, CNTNAP2, CIRBP, ATG4B, LRRC58, SLC12A7, TSC1, ARID4B, RANGAP1, RBL1, ZBTB8A, SLC26A6, EIF2A, CIZ1, CCAR2, ZNF446, SMARCC2, RPS17, CLMN, WDR44, PINX1, TBC1D10C, NBAS, NCAPH2, STMN1,
ARAF, WDTC1, FAM234B, MRTFA, NUP50, ABRAXAS2, AUTS2, PDE4A, RFFL, DUS3L, COX6C, MIER3, TPD52L2, ATP8A1, ELOA, OSTM1, NCK1, RIOX1, MCM4, SH3BP1, ARID1A, MGA, SV2A, SEC24B, NDUFB2,
U2AF2, TRIM28, MLKL, LARP4B, AMMECR1L, MCM10, GRIPAP1, MDC1, ACAP2, PRRC2C, REV3L, PABPN1, OIP5, DSG2, CRYBG1, ZNF395, SEPTIN2, ENPP1, PRPF40A, LAIR1, DOT1L, CLASP2, ST6GAL1, LIMA1, TTC7B,
ZNF593, UBN1, PHF12, PDCD4, LZTS1, WRN, CLASRP, DDX46, BRSK2, R3HDM1, WIZ, PPP2R5E, MLLT6, EIF3F, ARSK, KDM2B, CD44, MARK3, INF2, PWP1, ZNF462, TSC22D1, UPF3B, BOP1, CSRP1,
TLN1, ACBD5, PPIL4, RGCC, IFI16, KANK1, PSEN1, FOXJ2, NCBP2, TSSC4, ZNF536, MAF1, TAGLN2, RBM10, MAPKAPK5, SLC7A1, MPHOSPH10, SEC16A, PRPF3, ITGB1, LDB2, FBXO28, CCND3, AMPD3, CIRSR,
HNRNPUL1, TAF3, GTF3C2, CNKSR2, IQCE, MYADM, CRKL, LIN37, PIEZO1, PPA2, CCDC88B, CLK3, STIL, COPS7B, CD38, CTR9, BAZ1A, PDLIM2, GFPT1, AKAP8, BUD13, RAD23B, CDK2, ARFIP1, SMARCAD1,
ZFAND5, SSB, MAT2B, ROCK1, UVRAG, RIOK2, CDS2, VAMP5, DNAJC5, OSBPL11, ZNF318, DOCK2, IGF2BP2, PLXNB2, HCFC1, PRKDC, DCTN2, MTMR2, ATP5IF1, DNAJA1, HIVEP2, CASC3, FIP1L1, KIF2A, PGAM4,
TJAP1, NSMCE2, SCAF11, CHERP, TXNDC9, TOB1, PGRMC1, MSN, ABCC4, MAP7D3, PDIA6, CRAMP1, RNF8, RBM6, PTPN6, EHD1, NDUFV3, STK4, PHF2, ZC3H8, TRIO, NUP188, SSX2IP, HSPA8, DNM2,
TPPP, PPIG, MORC2, SUGP2, MIOS, SMARCA5, WNK2, FBXO4, PTPRC, TMEM192, ANTXR1, TSC22D4, DPF2, FOXN3, PANK1, SPTBN1, WDR62, GPATCH2L, CKAP2, TFDP2, ARHGAP4, BRAT1, PTPRS, SYDE2, GIT2,
PPME1, LSAMP, RPS6KA5, NIPBL, CEP72, NUFIP2, PGK2, C2CD2L, GDNF, NCOA3, MED12, MRTFB, HEXIM1, ZNF362, RAP1GAP, NKAP, KTI12, SPNS1, TXLNG, TAB1, CEP76, FNIP2, RCSD1, VCP, BIRC2,
EP300, ARHGAP19, PHF21A, ATXN7L3, RNF130, MAP1S, MAP3K4, ANKRD17, MSL3, DENND4A, MYH9, BCL7B, NCK2, NSRP1, TP53RK, SP100, DOCK11, GRB10, SENP7, EFHD2, DNAJC17, PRIMPOL, AHCTF1, BCAS3, NUP210,
BAD, SNRNP70, AMBRA1, ARL6IP4, SCAF1, ZC3H18, NUP98, IFT140, PML, ATP5F1B, ESYT1, VPS13D, PLEKHA5, HNRNPA3, NCAPD3, CDK6, TIAM1, VRK3, TAF9B, GAPDH, CDCA2, FKBP15, MAPT, NOL8, HMGXB4,
SUN2, RANBP10, HNRNPK, PDS5B, PHKA2, TLK2, PHF8, UGGT2, LRWD1, YBX3, ATF7IP, GATAD2A, CWF19L2, HMGN1, MAP4K1, ARTN, DDX51, ZC3H15, HNRNPA2B1, LARP1, ALKBH5, AKAP13, AEBP2, P2RY8, DBF4,
MTUS1, SLAIN2, WRAP53, BATF3, BCL7C, XPC, XRCC5, DDX54, FRAS1, HNRNPM, EMB, GSK3B, PPM1D, PPP1R12C, RAD23A, RIOK1, CCDC6, ODF2, DEF6, BCL2L2-PABPN1, BRD9, PBRM1, SYNJ1, PRKAR2B, MPP2,
FAM171A2
